Organism: Bos taurus
Source: Gene Ontology annotations
Aspect: biological process
Evidence codes: IEA electronic annotation

Genes annotated directly (1):
- MESP1 (mesoderm posterior bHLH transcription factor 1): involved in, IEA

Further genes annotated to more specific terms (1):
- SHOX2 (SHOX homeobox 2)

GO term: sinoatrial node cell differentiation
The process in which a relatively unspecialized cell acquires specialized features of a sinoatrial (SA) node cell. SA node cells are pacemaker cells that are found in the sinoatrial node.
Identifier: GO:0060921
Synonyms: SA node cell differentiation; SAN cell differentiation
Parent terms: is a cardiac pacemaker cell differentiation; part of sinoatrial node development
Child terms with annotated genes: sinoatrial node cell development (1)
